Relations of Homo sapiens ZFYVE16 in MSigDB transcription factor motif sets, through Pathway Commons

ZFYVE16 has its expression controlled by ELK1; GABPA; GABPB2; NRF1; SP1.